Gene list: MP_ABNORMAL_RENAL_GLOMERULUS_MORPHOLOGY
Species: Mus musculus
Database: MSigDB 2026.2.Mm, Mammalian Phenotype Ontology
Description: any structural anomaly of the tuft formed of capillary loops and mesangium at the beginning of each nephretic tubule in the kidney that normally function as a filtration unit
Exact source: MP:0005325

Members (263):
Ermp1, Ager, Cd72, Unc93b1, Tnfaip2, Fcgr2b, Gpr4, Cd2ap, F2rl1, Hgsnat, Smad3, Ifng, Tnip1, Mgat5, Man2a1, Myo9a, Man2c1, Uox, Ifih1, Pds5a, Pdcd1, Bmp4, Met, Cyp19a1, Spta1,
Mta2, Vegfa, Fgl2, C1galt1, Lzts2, Col17a1, a, Mir192, Hr, Cdkn2c, Foxc2, Mark2, Gstk1, Bcl2, Ank1, Cdkn1c, Rtn3, Fas, Crim1, Cfi, Scarf1, Slc3a1, 4933425B07Rik, Stag1, Lama5,
Pkhd1, Lcat, Gadd45b, Fgfrl1, Pycr2, Mafb, B4galt1, Coro2b, Col18a1, E2f2, Lyn, Suco, Gdnf, Bmper, Ptgs2, Gusb, Tns1, Pgap3, Cd209b, Ren1, Relb, G6pc1, Rhpn1, Gt(ROSA)26Sor, Top3b,
Cd151, Upk1a, Ncf2, Fbln1, Serpine1, Nr3c2, Lmx1b, Glb1, Wipf1, Myo1e, Mtus1, Nphp1, Bcr, Dtx1, Cep55, Ins2, Mtss1, Socs1, Wnt4, Dnase1, Scgb1a1, Bsg, Nphs2, Mxi1, Myh9,
Bdkrb2, Fgfr2, Pgm3, Asb4, Fasl, Nckap1l, Pax2, Bag6, Tns2, Rrm2b, Col4a5, Clic5, Lat, Lpo, Lepr, Adar, Mas1, Gprc5a, Pdgfrb, Stox1, Hmox1, Tie1, Apela, Ret, Nos3,
Gadd45a, Bhlhe40, Actn4, Zmym2, Ido1, Adm, Nphs1, Plcg2, Pik3c2a, Lgr4, Ccr2, Gas6, Foxd1, Igf2bp1, Pbx1, Ift172, Grk6, Pkn1, Col4a4, Itga3, Dkc1, Notch2, Kit, Pdss2, Comt,
Apoe, Pex13, Tank, Lep, Esrrg, C4b, Ro60, Sptb, Fras1, Syk, Hprt1, Pld4, Clu, Coro1a, Abca1, Arhgdia, Mpv17, Apcs, Bmp7, Fgf23, Arid5b, Ccni, Fen1, Bcam, Zdhhc13,
Rassf5, Umod, Sirt1, Trex1, Prdx6, Tlr8, Sall1, Clec2h, Grm1, Tal1, Limk2, Hp, Gne, Ikzf3, Emcn, Lamc1, Golm1, C3, Tusc2, Rc3h1, Nfe2l2, Uros, Cebpb, Polb, Trps1,
Lamb2, Ash1l, Zfp950, Zfp36, Lgmn, Ptprc, Tnfrsf13b, Pja2, Atp7a, Mgp, Was, Agt, Tk1, Mmp14, Sgpl1, Wnt11, Tlr7, Cd1d1, Ace, Nf1, Gata5, Xdh, Fam210b, Bcl2l11, Traf3ip2,
Pdgfb, Gpx7, Magi2, Cdkn1a, Ccr1, Wwtr1, Rasgrp1, Wt1, Prkdc, Asl, Invs, Lifr, Kirrel1, Ptpro, Itga1, Cfh, Esr1, Il12rb2, Ptpn22, Dlg1, Col4a3, Dusp22, Tiparp, C1qa, Tcf21,
Chd2, Mgat2, Mocos, Glis2, Lbr, Gnb1l, Prkcd, Sctr, Trpv1, Col4a1, Jak1, Aga, Rpl22
